respiratory distress syndrome, adult
Homo sapiens, Harmonizome dataset GAD Gene-Disease Associations

Set type: disease
Association: gene-disease associations curated from genetic association studies
Measurement: genetic association by data aggregation from genome-wide association and other genetic association studies

Genes (9):
- PI3 (peptidase inhibitor 3)
- HMOX1 (heme oxygenase 1)
- PLAU (plasminogen activator, urokinase)
- EGF (epidermal growth factor)
- VEGFA (vascular endothelial growth factor A)
- ANGPT2 (angiopoietin 2)
- IL6 (interleukin 6)
- PLA2G7 (phospholipase A2 group VII)
- SFTPB (surfactant protein B)
